PPA1 (Homo sapiens): relations recorded in curated interaction databases

PPA1 interacts with AAR2 (BioGRID) [PMID 28515276]; ACE2 (BioGRID) [PMID 34709727]; ACOT7 (BioGRID) [PMID 35008187, 35831314]; ACTC1 (BioGRID) [PMID 30890647]; AGR2 (BioGRID) [PMID 30575818]; AHCY (IntAct) [PMID 28877994]; AIP (BioGRID) [PMID 26344197]; ANXA5 (IntAct/BioGRID) [PMID 27173435, 31536960]; ARNT (BioGRID) [PMID 27684187]; ATP5F1A (BioGRID) [PMID 35831314]; BAG1 (BioGRID) [PMID 34428256]; BAP1 (BioGRID) [PMID 35446349]; BCL6 (BioGRID) [PMID 35008187]; BIRC3 (BioGRID) [PMID 30948266]; BRCA1 (BioGRID) [PMID 26831064]; BRD4 (BioGRID) [PMID 32416067]; BSG (BioGRID) [PMID 34709727]; C11orf54 (BioGRID) [PMID 26344197]; CBX3 (BioGRID) [PMID 35831314]; CCNF (BioGRID) [PMID 33729478, 36114006]; CCS (BioGRID) [PMID 31536960]; CD274 (BioGRID) [PMID 32941674]; CDC42 (BioGRID) [PMID 31871319]; CDC73 (BioGRID) [PMID 27462432]; CFL2 (BioGRID) [PMID 22939629, 31536960].
PPA1 interacts with CFTR (IntAct/BioGRID) [PMID 26618866, 29924966, 36012204]; CHMP4C (BioGRID) [PMID 31586073]; CIT (BioGRID) [PMID 31586073]; CLEC4D (BioGRID) [PMID 34709727]; CLEC4E (BioGRID) [PMID 34709727]; CLNS1A (BioGRID) [PMID 22939629]; COA7 (BioGRID) [PMID 31536960]; COLEC10 (HPRD) [PMID 16236267]; COPS5 (BioGRID) [PMID 31950832]; CPOX (BioGRID) [PMID 35831314]; CTTN (IntAct) [PMID 28877994]; CUL3 (BioGRID) [PMID 35563538]; DDAH2 (BioGRID) [PMID 26344197]; DLD (IntAct/BioGRID) [PMID 29128334]; DUSP13A (BioGRID) [PMID 27432908]; DUSP13B (BioGRID) [PMID 27432908]; DUT (BioGRID) [PMID 26344197]; E2F4 (BioGRID) [PMID 35253629]; EEF1A1 (BioGRID) [PMID 35831314]; EEF2 (BioGRID) [PMID 35831314]; EFTUD2 (BioGRID) [PMID 28515276]; EPHA6 (IntAct/BioGRID) [PMID 35384245]; ERBB2 (IntAct/BioGRID) [PMID 31980649]; ETHE1 (BioGRID) [PMID 31536960]; FBXO6 (BioGRID) [PMID 22268729].
PPA1 interacts with FDX2 (BioGRID) [PMID 31536960]; FGD5 (BioGRID) [PMID 33762435]; FKBP7 (BioGRID) [PMID 26344197]; FN1 (BioGRID) [PMID 19738201]; FURIN (BioGRID) [PMID 34709727]; GABARAP (IntAct) [PMID 20562859]; GGCT (BioGRID) [PMID 35831314]; GLO1 (BioGRID) [PMID 26344197]; GMPS (BioGRID) [PMID 31536960]; GPC1 (BioGRID) [PMID 27576135]; GPI (IntAct/BioGRID) [PMID 27173435]; GSK3B (BioGRID) [PMID 26484916]; GSTO1 (BioGRID) [PMID 31536960]; GSTP1 (BioGRID) [PMID 31536960]; HEXIM1 (BioGRID) [PMID 29845934]; HNRNPC (BioGRID) [PMID 35831314]; HNRNPH1 (BioGRID) [PMID 35831314]; HPRT1 (IntAct/BioGRID) [PMID 27173435]; HSPA1A (BioGRID) [PMID 35831314]; HSPA1B (BioGRID) [PMID 35831314]; HSPA7 (BioGRID) [PMID 35831314]; HSPA8 (BioGRID) [PMID 32687490, 35831314]; HSPA9 (BioGRID) [PMID 35831314]; HSPB1 (IntAct/BioGRID/HPRD) [PMID 16169070]; HSPD1 (BioGRID) [PMID 22939629, 35831314].
PPA1 interacts with IFITM1 (BioGRID) [PMID 34709727]; IFITM3 (BioGRID) [PMID 34709727]; ITPA (BioGRID) [PMID 26344197]; JUN (IntAct) [PMID 25609649]; KAT2B (HPRD) [PMID 19303849]; LCA5 (IntAct/BioGRID) [PMID 26638075]; LMNA (BioGRID) [PMID 35271311]; LMTK3 (IntAct/BioGRID) [PMID 35384245]; LRRK2 (IntAct/BioGRID) [PMID 31046837]; LTK (IntAct/BioGRID) [PMID 35384245]; MAP1LC3A (IntAct) [PMID 20562859]; MAP2K2 (IntAct/BioGRID) [PMID 32707033]; MAP3K7 (IntAct/BioGRID) [PMID 32707033]; MAPK13 (IntAct) [PMID 19135240]; MAPT (IntAct) [PMID 35063084]; MAX (BIND) [PMID 12808131]; MCPH1 (BioGRID) [PMID 29150431]; MED20 (IntAct/BioGRID) [PMID 25281560]; MT-RNR2 (HPRD) [PMID 16583711]; MTHFD1 (BioGRID) [PMID 35831314]; MTRNR2L1 (BioGRID) [PMID 16583711]; MYC (BIND/BioGRID) [PMID 12808131, 29467282, 35013218, 36424410]; MYCN (BioGRID) [PMID 35013218]; MYO10 (BioGRID) [PMID 36861887]; MYO1E (BioGRID) [PMID 26344197].
PPA1 interacts with NAA40 (BioGRID) [PMID 33916271]; NANS (IntAct/BioGRID) [PMID 27173435]; NAPA (IntAct) [PMID 28877994]; NAPG (IntAct) [PMID 28877994]; NAV1 (BioGRID) [PMID 26344197]; NAXE (BioGRID) [PMID 31536960]; NCL (BioGRID) [PMID 35831314]; NDN (IntAct/BioGRID) [PMID 32529326]; NIT2 (BioGRID) [PMID 31536960]; NMRAL1 (BioGRID) [PMID 31796584]; NPC2 (BioGRID) [PMID 35831314]; NPM1 (BioGRID) [PMID 23402259]; NR2C2 (BioGRID) [PMID 30463901]; NRP1 (BioGRID) [PMID 34709727]; NTRK1 (BioGRID) [PMID 25921289]; OTUB1 (IntAct/BioGRID) [PMID 26752685]; PA2G4 (IntAct/BioGRID) [PMID 27173435]; PABPC4 (BioGRID) [PMID 26344197]; PAICS (BioGRID) [PMID 35831314]; PARP1 (HPRD) [PMID 19303849]; PCK2 (BioGRID) [PMID 31536960]; PDIA3 (BioGRID) [PMID 35831314]; PHGDH (IntAct) [PMID 28877994]; PIH1D1 (BioGRID) [PMID 28515276]; PLEKHA4 (BioGRID) [PMID 31091453].
PPA1 interacts with PLEKHA7 (IntAct) [PMID 28877994]; PLIN3 (BioGRID) [PMID 26344197]; PLS3 (IntAct/BioGRID) [PMID 27173435]; PMAIP1 (BioGRID) [PMID 32913203]; PMPCA (BioGRID) [PMID 31536960]; PMPCB (BioGRID) [PMID 31536960]; POGLUT3 (BioGRID) [PMID 31536960]; PPA2 (BioGRID) [PMID 35831314]; PRDX2 (BioGRID) [PMID 26344197]; PRDX3 (BioGRID) [PMID 35831314]; PRKCZ (IntAct/BioGRID) [PMID 32707033]; PRKDC (HPRD) [PMID 19303849]; PRKN (BioGRID) [PMID 35987950]; PRNP (IntAct/BioGRID) [PMID 29791485]; PTPN11 (IntAct/BioGRID) [PMID 35384245, 35831314]; RAC1 (BioGRID) [PMID 31871319]; RAC2 (BioGRID) [PMID 31871319]; RAC3 (BioGRID) [PMID 31871319]; RAN (BioGRID) [PMID 35831314]; RARA (BioGRID) [PMID 23402259]; RDX (BioGRID) [PMID 26344197]; RHOA (BioGRID) [PMID 31871319]; RHOB (BioGRID) [PMID 31871319]; RHOBTB1 (BioGRID) [PMID 31871319]; RHOBTB2 (BioGRID) [PMID 31871319].
PPA1 interacts with RHOC (BioGRID) [PMID 31871319]; RHOD (BioGRID) [PMID 31871319]; RHOH (BioGRID) [PMID 31871319]; RHOQ (BioGRID) [PMID 31871319]; RHOU (BioGRID) [PMID 31871319]; RHOV (BioGRID) [PMID 31871319]; RND2 (BioGRID) [PMID 31871319]; RPL14 (IntAct/BioGRID) [PMID 30021884]; RPN1 (IntAct) [PMID 28877994]; RPRD1B (IntAct) [PMID 28877994]; RPSA (IntAct) [PMID 28877994]; RPTOR (BioGRID) [PMID 25940091]; RRBP1 (IntAct) [PMID 28877994]; RSPRY1 (IntAct) [PMID 28877994]; SAFB (IntAct) [PMID 28877994]; SAR1B (BioGRID) [PMID 35271311]; SDC4 (IntAct) [PMID 28877994]; SEC13 (IntAct) [PMID 28877994]; SEC23A (IntAct) [PMID 28877994]; SEC23B (IntAct) [PMID 28877994]; SEC24C (IntAct) [PMID 28877994]; SEH1L (IntAct) [PMID 28877994]; SEMA7A (IntAct) [PMID 28877994]; SEPHS1 (IntAct) [PMID 28877994]; SEPTIN2 (IntAct) [PMID 28877994].
PPA1 interacts with SEPTIN7 (IntAct) [PMID 28877994]; SERPINH1 (IntAct) [PMID 28877994]; SET (IntAct) [PMID 28877994]; SETD1A (IntAct) [PMID 28877994]; SETDB1 (IntAct/BioGRID/HPRD) [PMID 16169070]; SF1 (IntAct) [PMID 28877994]; SFPQ (IntAct) [PMID 28877994]; SGF29 (IntAct) [PMID 28877994]; SGTA (IntAct) [PMID 28877994]; SH3GL1 (IntAct) [PMID 28877994]; SH3KBP1 (IntAct) [PMID 28877994]; SHKBP1 (IntAct) [PMID 28877994]; SIPA1L3 (IntAct) [PMID 28877994]; SLBP (IntAct) [PMID 28877994]; SMARCB1 (IntAct) [PMID 30108113]; SMN1 (IntAct) [PMID 28877994]; SMN2 (IntAct) [PMID 28877994]; SMTN (IntAct) [PMID 28877994]; SNRNP70 (IntAct) [PMID 28877994]; SNW1 (IntAct) [PMID 28877994]; SNX9 (IntAct) [PMID 28877994]; SOD1 (IntAct/BioGRID) [PMID 29128334]; SORBS1 (IntAct) [PMID 28877994]; SORBS2 (IntAct) [PMID 28877994]; SPINT1 (IntAct) [PMID 28877994].
PPA1 interacts with SPRTN (BioGRID) [PMID 33567341]; SPTAN1 (IntAct) [PMID 28877994]; SPTBN1 (IntAct) [PMID 28877994]; SQSTM1 (IntAct) [PMID 28877994]; SRC (IntAct) [PMID 28877994]; SRRM2 (IntAct) [PMID 28877994]; SRRT (IntAct) [PMID 28877994]; SSR1 (IntAct) [PMID 28877994]; STAU1 (BioGRID) [PMID 36232890]; STIP1 (BioGRID) [PMID 26344197]; STOML2 (IntAct) [PMID 28877994]; STON2 (IntAct) [PMID 28877994]; SUCLG1 (BioGRID) [PMID 31536960]; SUCLG2 (BioGRID) [PMID 31536960]; TAF1 (BIND) [PMID 12808131]; TLE3 (BioGRID) [PMID 26344197]; TMPRSS2 (BioGRID) [PMID 34709727]; TNIP2 (BioGRID) [PMID 27609421]; TOP2B (HPRD) [PMID 19303849]; TP53 (IntAct/BioGRID/HPRD) [PMID 16169070]; TPI1 (BioGRID) [PMID 31536960]; TRIM67 (BioGRID) [PMID 36215168]; TUFM (BioGRID) [PMID 35831314]; UBC (BioGRID) [PMID 28190767]; UBE2L6 (BioGRID) [PMID 27684187].
PPA1 interacts with UBE2M (BioGRID) [PMID 28581483]; UBE2N (IntAct/BioGRID) [PMID 27173435]; UNC119 (IntAct/BioGRID/HPRD) [PMID 16169070]; USF1 (HPRD) [PMID 19303849]; VBP1 (BioGRID) [PMID 35831314]; VCAM1 (IntAct) [PMID 22623428]; VIRMA (BioGRID) [PMID 29507755]; WIPI1 (IntAct/HPRD) [PMID 16169070]; XRCC5 (HPRD) [PMID 19303849]; XRCC6 (HPRD) [PMID 19303849]; ZRANB1 (BioGRID) [PMID 35944360].